Organism: Dictyostelium discoideum
Source: Gene Ontology annotations
Aspect: molecular function
Evidence codes: IBA biological aspect of ancestor

Genes annotated directly (2):
- DDB_G0286523 (hypothetical protein): enables, IBA
- leo1 (RNA polymerase II complex component): enables, IBA

GO term: RNA polymerase II C-terminal domain phosphoserine binding
Binding to phosphorylated serine residues in the C-terminal domain of RNA polymerase II.
Identifier: GO:1990269
Synonyms: RNA Pol II C-terminal domain phosphoserine binding; RNAP II C-terminal domain phosphoserine binding
Parent terms: is a phosphoserine residue binding; is a RNA polymerase II C-terminal domain binding
